microRNA set: KIAA0556
Species: Homo sapiens
Database: miEAA, NPInter mature

microRNAs (4):
hsa-miR-1207-3p, hsa-miR-3177-3p, hsa-miR-335-3p, hsa-miR-92a-1-5p
